# negative regulation of chondrocyte differentiation

Organism: Homo sapiens
Source: Gene Ontology annotations
Aspect: biological process
Evidence codes: IDA direct assay; IEA electronic annotation; IMP mutant phenotype; ISS sequence or structural similarity

Any process that stops, prevents, or reduces the frequency, rate or extent of chondrocyte differentiation.

Genes annotated directly (12):
- ADAMTS12 (ADAM metallopeptidase with thrombospondin type 1 motif 12): involved in, IDA (occurs in chondrocyte; part of cellular response to BMP stimulus) PMID:22247065; IEA
- ADAMTS7 (ADAM metallopeptidase with thrombospondin type 1 motif 7): involved in, IDA (part of cellular response to BMP stimulus) PMID:22247065; IEA
- CCN4 (cellular communication network factor 4): involved in, IEA
- EFEMP1 (EGF-like fibulin extracellular matrix protein 1): involved in, IDA PMID:20005202
- GDF5 (growth differentiation factor 5): involved in, IDA PMID:21976273
- GREM1 (gremlin 1, DAN family BMP antagonist): involved in, IMP PMID:10556075
- NR5A2 (nuclear receptor subfamily 5 group A member 2): involved in, ISS
- PTH (parathyroid hormone): involved in, IEA
- PTHLH (parathyroid hormone like hormone): acts upstream of or within, IDA PMID:90087
- SNAI2 (snail family transcriptional repressor 2): involved in, IMP PMID:19756381
- SOX9 (SRY-box transcription factor 9): involved in, ISS
- WNT9A (Wnt family member 9A): involved in, ISS

Genes annotated directly: involved in, ISS; IEA (4):
CHADL, NKX3-2, PTPN11, TGFBR1

Further genes annotated to more specific terms (2):
- RFLNA (refilin A)
- RFLNB (refilin B)

Identifier: GO:0032331
Synonyms: down regulation of chondrocyte differentiation; down-regulation of chondrocyte differentiation; downregulation of chondrocyte differentiation
Parent terms: is a regulation of chondrocyte differentiation; is a negative regulation of cell differentiation; is a negative regulation of cartilage development
Regulates: negatively regulates chondrocyte differentiation
Child terms with annotated genes: negative regulation of chondrocyte development (3)
